Transcription factor: PTF1A (pancreas associated transcription factor 1a)
Species: Homo sapiens
Database: ChEA3 tissue library, colon
Content: genes co-expressed with the factor in samples of this tissue

Co-expressed genes (300):
PAX3, GSX2, PAX7, SLC32A1, RP11-216N14.5, GDF3, MEGF10, ZIC3, LBX1, ZIC4, CACNG7, SOX3, TUBA1A, TRAPPC13P1, ROBO3, UNCX, PHF21B, HES5, SCRT2, CELF3, SCRT1, IRX1, GPR50, IGLON5, DCX,
TTYH1, TUBB2B, TMSB15A, FGFBP3, SEMA5B, PDZD4, NKAIN1, BTBD17, FNDC5, STMN4, PLPPR3, TKTL1, LRRC4B, MAGEL2, NHLH1, VANGL2, SLC6A5, ELAVL3, GPC2, NKAIN4, TAGLN3, GPR173, FAM181A, DPYSL4, GNG3,
CNTFR, MAP6, SLC17A6, CRYGC, CRB2, GDAP1L1, TMEM196, CRYGEP, NSG2, ADGRA1, MAGED4B, PTPRZ1, IGFBPL1, CELSR2, NEUROG2, CAMKV, CRYGD, CRYGFP, SLC7A3, CNTN2, CCDC140, DCC, FABP7, CRMP1, NUDT10,
ACTL6B, MSI1, HOXC10, WNT7B, SYT4, RHBDL3, GAD2, DPYSL5, SDK2, P2RX3, WNT7A, SEPTIN3, PLP1, RCOR2, APLP1, ARK2C, SPSB4, SCUBE2, TMEM151B, ST8SIA2, SLITRK1, NEUROD4, PAX6, GAP43, ZIC1,
PCBP4, KIF1A, CCDC184, KIF5C, STMN2, IGDCC3, SOX1, POU3F3, POU4F1, NCAN, BSN, CHRNA4, MAP2, CRABP1, LAMP5, GPM6B, BEX1, PCDH8, RFX4, SYT2, NCAM1, KIF5A, APC2, ATP1A3, TMEM185AP1,
SLIT1, FBLL1, NACAD, NHLH2, ARHGAP33, MGAT5B, INA, PIANP, MEX3A, MAGED4, CENPVL1, RP11-141O19.1, SBK1, NEUROG1, TFAP2B, LRRN1, MLLT11, CERS1, CCDC160, RND2, ZNF423, POU3F2, CTSLP4, FIMP1, ASTN1,
MYT1, ELAVL4, NES, RP11-546B8.6, C6orf118, SALL1, RGMA, SALL2, LRRC55, RAB6B, KRTAP21-1, STOX2, DLL3, ANOS1, SOX2, BRSK1, FAM131B, HDAC6, EFNB3, PAK3, SYT11, DISP3, ZDHHC22, CTNND2, RIMS3,
AFF2, FAM219A, FEZ1, RGS8, EPHA3, SMOC1, GDI1, KRTAP10-7, IRX3, NUDT11, NLGN3, HOXB1, PJA1, LHX5, EPHB1, KCNC1, PNMA8A, OR7E101P, XKR7, BRSK2, LLGL1, GRIA2, FZD10, SHISA7, LL0XNC01-240C2.1,
MAGED1, RTL5, DMRTC1B, NAP1L3, TUBB3, CADM4, GAL3ST3, OR4A11P, CNIH2, KLHDC8A, FGD1, MEIS3, TAFA5, EFS, PPP1R17, TTBK1, RAB3C, PRR36, RPL10, TLCD3B, WASF3, ZMYM3, CACNG4, MSANTD3-TMEFF1, ROBO2,
PTPRS, ASIC4, DLG4, PPFIA4, SRRM4, CSPG5, ENO2, GAREM2, DRD2, MAPK8IP2, C1QL4, MRPL9P1, TUBB4A, DNER, TH, PAX2, NREP, PCDHGB6, HS6ST1, CPXM1, ADCYAP1R1, C14orf132, MAGED2, RP3-403A15.5, PABPC1L2B,
B4GALNT4, KLHL1, DNAJB5, ADD2, BOC, CLCN4, AC104131.1, TCEAL7, CASKIN1, MTCL3, KIF3C, AC009336.19, CSRNP3, LINGO1, ARNT2, NYAP1, NLGN2, ANKRD6, CDH4, FAM171A2, CENPVL3, SLC1A2, SV2A, INSM1, SLC35F1,
PRDM13, CELSR3, L1CAM, NDNF, NPAS3, KCNH8, NEFL, TUBB, GUCA1A, KIF21B, ANKRD13B, MCHR1, ABAT, PPP1R1A, CDKN1C, CARMIL3, MAGEE1, VSTM2L, IRX5, FAM181B, STX1B, ATCAY, USP11, PCDHA2, SMIM10L2A
